regulation of protein ubiquitination (GO:0031396)
Caenorhabditis elegans, WormEnrichr library GO Biological Process AutoRIF

Set type: genes linked to the term through PubMed papers that mention both

Genes (109):
- mig-32 (Polycomb group RING finger protein 3 homolog mig-32)
- egl-27 (Egg-laying defective protein 27;GATA-type domain-containing protein)
- fbxb-3 (F-box domain-containing protein)
- pal-1 (Homeobox protein pal-1)
- ubc-9 (SUMO-conjugating enzyme UBC9)
- gei-17 (E3 SUMO-protein ligase gei-17)
- dot-1.1 (Histone-lysine N-methyltransferase, H3 lysine-79 specific)
- htz-1 (Histone H2A.V)
- sma-6 (Serine/threonine-protein kinase receptor sma-6)
- nsy-1 (Mitogen-activated protein kinase kinase kinase nsy-1;mitogen-activated protein kinase kinase kinase)
- ubxn-3 (UBX domain-containing protein 3)
- sem-5 (Sex muscle abnormal protein 5)
- pha-4 (Defective pharyngeal development protein 4)
- polk-1 (DNA polymerase kappa)
- unc-54 (Myosin-4)
- nhr-25 (Nuclear hormone receptor family member nhr-25)
- egl-3 (Neuroendocrine convertase 2)
- fem-1 (Sex-determining protein fem-1)
- rle-1 (Regulation of longevity by E3 ubiquitin-protein ligase)
- mep-1 (MOG interacting and ectopic P-granules protein 1)
- htas-1 (Histone H2A)
- polh-1 (DNA polymerase eta)
- arf-6 (ADP-ribosylation factor 6)
- mes-2 (Histone-lysine N-methyltransferase mes-2)
- kgb-1 (GLH-binding kinase 1)
- gfi-3 (Protein gfi-3)
- cul-4 (Cullin-4)
- par-4 (Serine/threonine-protein kinase par-4)
- klp-19 (Kinesin-like protein klp-19)
- sod-1 (Superoxide dismutase)
- nfyb-1 (Nuclear transcription factor Y subunit nfyb-1)
- rad-23 (UV excision repair protein RAD23)
- skn-1 (BZIP domain-containing protein;Protein skinhead-1)
- vglu-2 (Major facilitator superfamily (MFS) profile domain-containing protein)
- xpf-1 (DNA repair endonuclease XPF)
- mfb-1 (F-box domain-containing protein)
- cul-2 (Cullin-2)
- sfa-1 (Branchpoint-bridging protein)
- fsn-1 (F-box/SPRY domain-containing protein 1)
- ulp-4 (Ubiquitin-like protease 4)
- drh-3 (Helicase ATP-binding domain-containing protein)
- ego-1 (RNA-directed RNA polymerase)
- rab-5 (small monomeric GTPase)
- mes-6 (Polycomb protein mes-6)
- rpm-1 (E3 ubiquitin-protein ligase rpm-1)
- let-23 (Receptor tyrosine-protein kinase let-23;receptor protein-tyrosine kinase)
- mat-3 (Cell division cycle protein 23 homolog)
- such-1 (Suppressor of spindle checkpoint defect 1)
- unc-2 (Voltage-dependent calcium channel type A subunit alpha-1)
- cki-1 (Cyclin-dependent kinase inhibitor 1)
- let-60 (Ras protein let-60)
- daf-16 (Forkhead box protein O)
- hal-3 (uncharacterized protein)
- ubc-22 (UBiquitin Conjugating enzyme)
- sli-1 (E3 ubiquitin-protein ligase CBL)
- efl-1 (E2F/DP family winged-helix DNA-binding domain-containing protein)
- ztf-8 (C2H2-type domain-containing protein)
- ekl-1 (Tudor domain-containing protein)
- mex-3 (Growth-regulating factor;K Homology domain-containing protein)
- lgg-1 (Protein lgg-1)
- eat-4 (Major facilitator superfamily (MFS) profile domain-containing protein;putative vesicular glutamate transporter eat-4)
- zfp-1 (Zinc finger protein zfp-1)
- ark-1 (Ack-related non-receptor tyrosine kinase)
- spr-5 (Lysine-specific histone demethylase 1)
- rbx-1 (RING-box protein 1)
- mex-5 (Zinc finger protein mex-5)
- fos-1 (Transcription factor fos-1)
- hmr-1 (Cadherin-related hmr-1)
- tbx-2 (T-box protein 2)
- aex-3 (MAP kinase-activating death domain protein)
- spn-4 (RRM domain-containing protein)
- ulp-2 (Ubiquitin-like protease 2;Ubiquitin-like protease family profile domain-containing protein)
- wwp-1 (E3 ubiquitin-protein ligase wwp-1)
- bub-1 (Mitotic checkpoint serine/threonine-protein kinase bub-1)
- smo-1 (Small ubiquitin-related modifier)
- nhl-2 (B box-type domain-containing protein)
- mec-4 (Degenerin mec-4)
- rnf-5 (E3 ubiquitin ligase rnf-5;RING finger protein 5;RING-type E3 ubiquitin transferase)
- apc-11 (Anaphase-promoting complex subunit 11)
- C32D5.10 (putative RING finger protein C32D5.10)
- ins-4 (putative insulin-like peptide beta-type 1)
- pat-3 (Integrin beta pat-3)
- mbk-2 (Dual specificity tyrosine-phosphorylation-regulated kinase mbk-2)
- dlk-1 (Mitogen-activated protein kinase kinase kinase dlk-1)
- blmp-1 (B lymphocyte-induced maturation protein 1 homolog)
- vhl-1 (von Hippel-Lindau tumor suppressor homolog)
- ubc-18 (Ubiquitin-conjugating enzyme E2 ubc-18)
- glr-1 (Glutamate receptor 1)
- ins-6 (putative insulin-like peptide beta-type 5)
- mus-101 (BRCT domain-containing protein)
- hif-1 (Hypoxia-inducible factor 1;PAS domain-containing protein)
- unc-11 (Phosphatidylinositol-binding clathrin assembly protein unc-11)
- jun-1 (BZIP domain-containing protein;Transcription factor jun-1)
- C25G6.3 (AMP-dependent synthetase/ligase domain-containing protein)
- pmk-3 (Mitogen-activated protein kinase pmk-3;mitogen-activated protein kinase)
- spat-3 (E3 ubiquitin-protein ligase RING2 homolog spat-3)
- unc-95 (LIM domain-containing protein unc-95)
- lin-23 (F-box domain-containing protein;F-box/WD repeat-containing protein lin-23)
- ufd-1 (Ubiquitin fusion degradation protein 1 homolog)
- hmgs-1 (Hydroxymethylglutaryl-CoA synthase)
- hmp-2 (Armadillo/beta-catenin-like repeat protein;Beta-catenin-like protein hmp-2)
- lin-35 (Retinoblastoma-like protein homolog lin-35)
- lrr-1 (PIF1/LRR1 pleckstrin homology domain-containing protein)
- mes-3 (Polycomb protein mes-3)
- ulp-1 (Sentrin-specific protease)
- lig-4 (DNA ligase IV)
- dre-1 (F-box domain-containing protein;F-box protein dre-1)
- daf-4 (Cell surface receptor daf-4;Serine/threonine-protein kinase receptor;receptor protein serine/threonine kinase)
- F15E6.3 (Glycine-rich cell wall structural protein)
